microRNA: hsa-miR-5094
Species: Homo sapiens
Database: ENCORI (starBase), predicted sites supported by Argonaute CLIP-seq

Targets (425):
PCDH11Y, SOCS4, FRS2, PRPF40A, SLC7A11, TMEM41B, CSDE1, NAA15, STK17B, SRSF1, ELK3, RASSF2, ARHGAP42, TBC1D15, ZFAND5, FZD3, SATB1, SMAD2, CBR4, LDB2, CTNNA1, QKI, VAPB, CAPN7, GPD2,
GAB1, CHML, ERLIN1, CALD1, EDEM3, NOLC1, UBR1, RNF44, FNDC3B, WEE1, TMEM181, ZMPSTE24, NT5C3A, RAB3B, LPP, IKZF2, CPEB3, HS6ST2, MEX3D, FAM47E-STBD1, EIF5B, YOD1, TMED5, NREP, SDE2,
CTPS2, AGFG1, TSPAN9, NDUFV3, SVIP, PSD3, NFAT5, BCL10, SGPP1, RDX, USP53, KMT2A, BAZ2B, TFG, C5orf24, TXLNG, G3BP1, ARL6IP1, SC5D, SPOPL, CCNI, BRIP1, MIB1, KTN1, RBFOX2,
ZSWIM6, PLAA, SLAIN2, CD36, SMAD5, MBD2, LIPA, PANK3, DICER1, KPNA4, DDHD1, UBE2Z, DNAJB4, PCF11, DDX3Y, BCLAF1, APBB2, MBNL1, SERBP1, NIPAL3, PSAT1, SEC14L1, RNF168, RIMS1, C1orf21,
ITGB8, RNGTT, NUDT21, STAG2, GADD45A, CLDN12, KPNA3, SPOCK1, IDI1, PGR, BOD1, PAG1, C12orf76, ZC3H14, USP47, AAR2, MID1, ACVR2A, IQGAP1, MEX3C, CREB1, MAP3K20, VPS13B, YWHAB, ARHGAP19,
PSME3IP1, USP12, IBTK, BRAF, DYRK2, LYSMD1, DSG2, SYNCRIP, RFC3, SLC43A3, ZNF451, UBE2D3, RAB18, TLK1, BCL2L11, MOB1B, FAM171B, UBL3, ADAM10, DEK, SPRED1, SNIP1, HACD2, SECISBP2L, PALM2AKAP2,
LOX, SUN1, UBN2, CLTC, RAD21, PPTC7, HNRNPH3, TUBE1, MACROH2A1, PNPLA6, ROCK1, GPR180, MAP2, WDR72, NOTCH2, IFRD1, CNOT10, MATR3, CHD9, CERS6, PRRC1, RANBP2, BIRC6, WDR82, TMED8,
UBA52, AC004223.3, ZNF805, LIFR, PHF6, MCC, CALCOCO2, THBS1, PSMC5, ARMC8, CLDN11, NPEPL1, RBM7, CPS1, CUL4B, FAM135A, MAP3K2, PRKD3, GXYLT1, GRIA3, HYCC2, EIF4G2, PHAX, ATP6V1A, SLC7A2,
EIF3F, SLC4A7, GMFB, PPARA, FOXJ3, RASSF8, ARHGEF12, TOR1AIP2, QSER1, HMGCS1, RSBN1, NRP1, DCK, CCNT2, MARK3, JMJD1C, DDAH1, GLCCI1, NUP155, ZBTB44, NUP153, ZNF230, SGMS2, FRYL, RFX5,
DDX3X, PDK4, CCPG1, KDM5B, SRSF11, PCGF5, NRAS, UBE3A, EPB41L1, KIAA0232, NFIB, TNRC6A, ZNRF2, RETREG1, PIP5K1C, ATF6, ZKSCAN3, HSP90B1, MRPL42, NUFIP2, MYO6, ATP2B1, PHF20L1, KDM7A, BCCIP,
ZBTB39, GRIN1, P3H2, DLX2, OGT, PTP4A2, APPL1, RCAN2, SMURF1, INTS14, ITCH, CELF2, CGGBP1, CS, MAPKBP1, DIPK2A, ST6GAL1, DENND5B, CEP350, EIF1AX, ZMAT3, IL6ST, AGL, ZC3HAV1, PGAP4,
CIP2A, MAP3K9, ASPH, GABRA4, DRAM2, PON2, REEP3, CAV1, INHBB, ATRX, ADPGK, RAB6A, XIAP, STEAP2, PACSIN2, PAICS, FOXN3, EVI5, NEURL1B, SPRY2, FBXL17, PTCH1, TTC19, EIF5, CHEK1,
TARDBP, ACSL3, DDI2, RAP1A, PGM2L1, GFRA1, ARHGAP23, PPP1CB, NSD3, PXMP4, PIK3C2A, ITPRID2, AKTIP, CCDC14, MRPL49, LCORL, LIN7C, PMF1, CD46, MIER3, ZCCHC10, RUNX3, UBE2K, MMS22L, GPR137B,
ENPP2, GABPB1, ETS1, COPS2, MAP1B, BMP6, ANKFY1, ATAD1, HIC1, GABRB1, USP7, RAB13, ARHGAP20, ERRFI1, DOCK6, C12orf75, CDK12, EIF2S1, SYNJ1, EEA1, PHACTR2, TMEM245, SELENOI, NOL4L, FERMT2,
PDE4D, POLK, LMAN1, STYX, LEPROTL1, DNER, NIN, UBA6, PPM1A, ITGAV, PHTF2, PTPRA, LRATD1, CD44, SORBS2, SOS2, MMP1, COX7C, EPG5, CPEB2, MTCH2, PRTG, VMA21, G3BP2, PFN2,
DUSP1, FRMD6, HECTD1, TMEM165, PURB, ADAMTS5, USP32, E2F5, WDR26, MYEF2, AFF4, PI15, GALNT1, RCN1, TBL1XR1, CDV3, ARL4C, E2F7, SSX2IP, PCDH11X, KLHL24, PDLIM1, NDUFC2, ADIPOR2, ANK3,
HECW2, VAMP4, TPM3, SEC62, NUP43, CASZ1, UHMK1, TGOLN2, RNF38, PRKAA1, NUP58, HNRNPU, NFIA, ZNF274, ZNF148, STX16-NPEPL1, FYTTD1, MAP9, RFFL, MTMR9, HIPK1, WWTR1, ITGB1, CBX5, STBD1
